Organism: Xenopus tropicalis
Source: Gene Ontology annotations
Aspect: biological process
Evidence codes: IBA biological aspect of ancestor

Genes annotated directly (1):
- hdac6 (histone deacetylase 6): involved in, IBA

GO term: tubulin deacetylation
The removal of an acetyl group from tubulin. An acetyl group is CH3CO-, derived from acetic [ethanoic] acid.
Identifier: GO:0090042
Parent terms: is a protein deacetylation
